Organism: Homo sapiens
Source: miEAA, miRTarBase mature

microRNAs (1):
hsa-miR-335-5p

microRNA set: C2orf16
